Organism: Xenopus tropicalis
Source: Gene Ontology annotations
Aspect: molecular function
Evidence codes: IBA biological aspect of ancestor; ISS sequence or structural similarity

Genes annotated directly (1):
- atg3 (autophagy related 3): enables, ISS; IBA

GO term: Atg8-family conjugating enzyme activity
Isoenergetic transfer of an Atg8 family modifier from one protein to a phosphatidylethanolamine or phosphatidylserine on a membrane, via the reaction X-Atg8 + Y = Y-Atg8 + X.
Identifier: GO:0141046
Synonyms: APG8 conjugating enzyme activity; Atg8-like conjugating activity
Parent terms: is a ubiquitin-like protein conjugating enzyme activity
